Organism: Danio rerio
Source: Alliance of Genome Resources disease annotations
Evidence codes: IEA electronic annotation

Associated genes (1):
- dcc (DCC netrin 1 receptor): implicated via orthology, IEA based on DCC (Hsa)

Disease: mirror movements 1
A congenital mirror movement disorder characterized by mirror movements and/or agenesis of the corpus callosum that has material basis in heterozygous mutation in the DCC gene on chromosome 18q21, with incomplete penetrance.
Identifier: DOID:0070636
Synonyms: BIMANUAL SYNERGIA; congenital mirror movements; DEVELOPMENTAL SPLIT BRAIN SYNDROME; MIRROR MOVEMENTS 1 AND/OR AGENESIS OF THE CORPUS CALLOSUM; MRMV1
Parent terms: is a autosomal dominant disease; is a congenital mirror movement disorder; is a Dyskinesias
